Organism: Macaca mulatta
Source: Gene Ontology annotations
Aspect: molecular function
Evidence codes: IBA biological aspect of ancestor; IEA electronic annotation

Genes annotated directly (1):
- TAPBP (TAP binding protein): enables, IEA; IBA

GO term: TAP complex binding
Binding to a TAP complex.
Identifier: GO:0062061
Parent terms: is a protein-containing complex binding
